Curated Gene Ontology annotations of one organism
Evidence codes: ISS sequence or structural similarity

mitochondrial inner membrane (cellular component, GO:0005743)
- MT-CYB (Cytochrome b): located in, ISS

Organism: Petaurista xanthotis
